# ZSWIM4

Organism: Homo sapiens
Source: miEAA, miRTarBase mature

microRNAs (34):
hsa-miR-1253 hsa-miR-125a-3p hsa-miR-1299 hsa-miR-3616-3p hsa-miR-3665 hsa-miR-3978 hsa-miR-4436b-3p hsa-miR-4632-5p hsa-miR-4690-5p hsa-miR-4722-3p hsa-miR-4782-5p hsa-miR-516b-5p hsa-miR-5197-3p hsa-miR-5706 hsa-miR-6128 hsa-miR-6165 hsa-miR-6507-3p hsa-miR-6510-5p hsa-miR-6727-3p hsa-miR-6735-5p hsa-miR-6747-3p hsa-miR-6758-5p hsa-miR-6770-5p hsa-miR-6778-3p hsa-miR-6791-3p
hsa-miR-6829-3p hsa-miR-6836-3p hsa-miR-6838-3p hsa-miR-6856-5p hsa-miR-6879-5p hsa-miR-7843-5p hsa-miR-7977 hsa-miR-875-3p hsa-miR-885-3p
